Organism: Homo sapiens
Source: ChEA3 tissue library, hematopoietic
Content: genes co-expressed with the factor in samples of this tissue

Co-expressed genes (300):
RP11-346J10.3, RP11-188P8.3, AC011295.1, AC009965.1, RP11-417B4.3, AC006116.13, TSNAXIP1, ZNF436, SMARCE1P7, RP4-791C19.1, OR10X1, MTND2P16, RP11-263K19.8, SPATA16, ZNF723, AC006195.2, BNIP3P42, PA2G4P3, RP11-820K3.3, KRT8P31, RADIL, CFAP68, ZNF510, RPL21P135, BNIP3P13,
KRT18P64, OR9A3P, DYNC2LI1, LASP1NB, CFAP263, MARK3P3, CA5A, RP11-252I14.1, CA6, SPCS2P1, AFG1L, TPT1P12, ZNF843, P2RX5-TAX1BP3, DRAXIN, OPA3, ZIC5, GGT6, LGI1, ADAM29, SCN3B, PIGR, STMND1, ZNF578, PCDHB9,
SSTR2, AC024937.6, MOGAT3, MIPEPP3, PRKN, HMGB1P39, CCDC27, SAMD5, ARHGEF4, PNLIPP1, UQCRFS1P2, FUT1, HAP1, ALDH7A1, CHST6, MAPK8IP2, Z97634.3, ZNF382, DFFB, SULT2A1, TLCD2, TFAP4, RABIF, KIN, ZNF528,
KLHL27, POFUT4, TCF23, RPL12P48, CTC-281F24.3, TACC2, POPDC1, DMBT1L1, MCRIP2P1, ZNF969P, CGAS, MITD1, HES2, RIMS2, RP11-617J18.1, NPHP1, RPS3AP5, DNAJC22, FBXO27, LRRC74B, A1BG, RP1-34L19.1, PRR19, IQANK1, FBXO48,
MYH7B, PAWRP1, RPS3AP26, HAMP, RPS3AP6, PDE4C, TSPAN10, NPFFR1, FER1L4, XPNPEP3, SERPINB6, ZNF221, PLA2G4C, USHBP1, LCTL, LRATD2, CIMIP5, TRPC1, TMEM130, FITM2, CTC-543D15.1, ZDHHC8BP, CHDH, RP11-382D8.5, SBSPON,
SH2D3A, RP11-355O1.7, LRRC36, EID2B, NANOG, MAPT, RP11-211G3.2, LYRM2, TPT1P7, KIR3DX1, MAS1, RPL21P119, AC016712.1, PCDHA9, ZIM3, DKKL1, SLC47A1, TYRO3, RPL7P23, FTLP6, CFAP74, OTUD7B, RP11-597G23.1, LIPG, RPL7P6,
HFE, TAC4, CNTNAP5, AC073065.3, TAS2R19, RP11-350E12.5, RSPH10B2, RPL7P9, SLC16A10, SYNPO2L, ZFP14, FBXW10, OTUD6A, DNAL1, C2orf92, RP4-701O16.5, DMWD, ZNF19, CEACAM19, LRRC70, CEP76, NPM1P36, RP13-926M18.1, ASGR1, GLB1L3,
PLPP2, RPL7P1, SLC28A2, POM121L14P, RSPH10B, PRELP, CYP4F8, FBXL8, COL27A1, KCNJ6, AL365202.1, ZNF215, KCNK3, SMIM11, DACT3, PHYHD1, RPS10P18, GALNT16, MYO15A, ACKR2, RP1-278E11.3, LSM8, UEVLD, VAV3, ADRB3,
KCNE4, SLC29A4, MDS2, EEF2K, GTF2IP20, AC111200.2, AGXT, CTD-2521M24.4, ZNF793, BCAS4, MLPH, CFAP221, TOR1AIP2, ZNF713, ITIH5, DDX25, ZNF716, RP11-16F15.2, EML1, SORBS2, KSR2, FZD6, VSTM4, RPS11P7, SLC7A14,
NALF1, TMEM150A, ZNF283, MCMDC2, AC131263.1, CTRC, MRPS17P1, RPL12P42, ZBTB8B, LDHAL6CP, RERG, ZNF774, RP11-339B9.1, FUT2, RP5-961K14.2, EFCAB12, AC010468.1, CHRNB4, SYP, ARPIN, DOCK8-AS1, SCRG1, A2ML1, EEF1A1P13, GTF2IP7,
PCDHA5, LINC03042, AC015688.3, AC093106.6, PRSS27, GALNT9, CHST5, RP11-613M5.2, GTF2IRD1, LRRC74BNL, RP11-231P20.2, MGAT4C, GPR83, CYP1A2, CDON, LHFPL5, TMPRSS11B, SLC19A4P, RP11-155G14.1, AC012454.4, C9orf85, TTC7B, TMPRSS4, PKD1L2, EEF1A1P11,
UBTFL8, RP3-449O17.1, ARHGDIG, C3orf70, KLF2P4, ASB18, MTFMT, SLC25A45, ABCD3, RP1-296G17.3, AC022210.2, SRGAP3, SIM2, SYT5, DENND2C, ZNF556, ZNF658, MIR9-1HG, PTGR1, FGFR2, GJC1, CARM1LP, TTC23, CCDC40, HERC2P8

Transcription factor: ZNF2 (zinc finger protein 2)
